Organism: Homo sapiens
Source: Gene Ontology annotations
Aspect: cellular component
Evidence codes: IBA biological aspect of ancestor; IDA direct assay; IEA electronic annotation; IPI physical interaction

Genes annotated directly (3):
- MAT2B: part of, IDA PMID:10644686; IDA PMID:25075345; IPI PMID:25075345; IBA
- MAT1A: part of, IPI PMID:25075345; IPI PMID:37917677; IEA
- MAT2A: part of, IDA PMID:10644686; IDA PMID:25075345; IPI PMID:25075345; IBA; 1 more

GO term: methionine adenosyltransferase complex
A multimeric enzyme complex composed of variable numbers of catalytic alpha subunits, and noncatalytic beta subunits. The beta subunits are believed to have a regulatory function. The enzyme complex catalyzes the synthesis of S-adenosylmethionine (AdoMet), which is the major methyl group donor, participating in the methylation of proteins, DNA, RNA, phospholipids, and other small molecules.
Identifier: GO:0048269
Synonyms: MAT complex
Parent terms: is a intracellular protein-containing complex; is a transferase complex
